TG(18:1(11Z)/22:1(13Z)/22:6(4Z,7Z,10Z,13Z,16Z,19Z))
Homo sapiens, Harmonizome dataset HMDB Metabolites of Enzymes

Link: http://www.hmdb.ca/metabolites/HMDB49364
Set type: metabolite
Association: protein-metabolite associations by manual literature curation
Measurement: association by literature curation

Genes (34):
- APOA1 (apolipoprotein A1)
- APOA4 (apolipoprotein A4)
- APOA5 (apolipoprotein A5)
- APOB (apolipoprotein B)
- APOC3 (apolipoprotein C3)
- APOE (apolipoprotein E)
- CD36 (CD36 molecule (CD36 blood group))
- CEL (carboxyl ester lipase)
- CES1 (carboxylesterase 1)
- CETP (cholesteryl ester transfer protein)
- CPT1A (carnitine palmitoyltransferase 1A)
- CPT1B (carnitine palmitoyltransferase 1B)
- CPT2 (carnitine palmitoyltransferase 2)
- DGAT1 (diacylglycerol O-acyltransferase 1)
- DGAT2 (diacylglycerol O-acyltransferase 2)
- LIPA (lipase A, lysosomal acid type)
- LIPC (lipase C, hepatic type)
- LIPE (lipase E, hormone sensitive type)
- LIPF (lipase F, gastric type)
- LIPG (lipase G, endothelial type)
- LPL (lipoprotein lipase)
- MGLL (monoglyceride lipase)
- MOGAT1 (monoacylglycerol O-acyltransferase 1)
- MOGAT2 (monoacylglycerol O-acyltransferase 2)
- MOGAT3 (monoacylglycerol O-acyltransferase 3)
- MTTP (microsomal triglyceride transfer protein)
- P4HB (prolyl 4-hydroxylase subunit beta)
- PLB1 (phospholipase B1)
- PNLIP (pancreatic lipase)
- PNLIPRP1 (pancreatic lipase related protein 1)
- PNLIPRP2 (pancreatic lipase related protein 2 (gene/pseudogene))
- PNPLA3 (patatin like domain 3, 1-acylglycerol-3-phosphate O-acyltransferase)
- PNPLA4 (patatin like domain 4, phospholipase and triacylglycerol lipase)
- SLC27A1 (solute carrier family 27 member 1)
